Organism: Bos taurus
Source: Gene Ontology annotations
Aspect: biological process
Evidence codes: IBA biological aspect of ancestor; IEA electronic annotation; ISS sequence or structural similarity

Genes annotated directly (4):
- CD81 (CD81 molecule): involved in, ISS
- DCSTAMP (dendrocyte expressed seven transmembrane protein): involved in, IEA
- SH3PXD2A (SH3 and PX domains 2A): involved in, IEA
- TCTA (T cell leukemia translocation altered): involved in, IEA; IBA

GO term: osteoclast fusion
The plasma membrane fusion process that results in fusion of mononuclear osteoclasts to form a multinuclear osteoclast.
Identifier: GO:0072675
Parent terms: is a syncytium formation by cell-cell fusion; part of multinuclear osteoclast differentiation
